Disease: primary hypoalphalipoproteinemia 1
Species: Rattus norvegicus
Database: Rat Genome Database disease ontology annotations
Description: A hypolipoproteinemia that is characterized by low levels of high-density lipoprotein in the blood and that has material basis in heterozygous mutation in the ABC1 gene on chromosome 9q31, which is also the site of mutations causing Tangier disease.
Identifier: DOID:0080957
Synonyms: familial HDL deficiency; familial HDL lipoprotein deficiency disease; familial high density lipoprotein deficiency; familial high density lipoprotein deficiency disease; HDL deficiency, type 2; low serum HDL cholesterol
Parent terms: is a Hypoalphalipoproteinemias
Evidence codes: ISO sequence orthology

Genes annotated directly (2):
- Apoa1 (apolipoprotein A1): ISO from ClinVar PMID:25741868
- Abca1 (ATP binding cassette subfamily A member 1): ISO from OMIM; ISO from CTD PMID:10431236; ISO from ClinVar PMID:10431236; 2 more
